Organism: Gallus gallus
Source: Gene Ontology annotations
Aspect: cellular component
Evidence codes: IBA biological aspect of ancestor; IEA electronic annotation

Genes annotated directly (2):
- IFT20 (intraflagellar transport 20): located in, IEA
- MKKS (MKKS centrosomal shuttling protein): is active in, IBA | located in, IEA

GO term: kinociliary basal body
A ciliary basal body that is part of a kinocilium.
Identifier: GO:1902636
Synonyms: cilial basal body of kinocilium; ciliary basal body of kinocilium; cilium basal body of kinocilium; kinocilial basal body; kinocilium basal body; kinocilium ciliary basal body
Parent terms: is a ciliary basal body; part of kinocilium
